SRB7 (Srb7p)
Saccharomyces cerevisiae, TFLink, small- and large-scale evidence

Targets (1):
- TDH3 (glyceraldehyde-3-phosphate dehydrogenase (phosphorylating) TDH3)
